Organism: Homo sapiens
Source: miEAA, GO Annotations indirect mature

microRNAs (2):
hsa-let-7e-5p, hsa-miR-30c-2-3p

microRNA set: geranyltranstransferase activity (GO:0004337)
